# T cells, Cystic adenomatoid

Organism: Homo sapiens
Source: singleCellBase
Tissue: Cystic adenomatoid

Markers, PMID 32979365 (6):
CD2, CD3G, CD4, CD8A, CD3E, CD3D

Papers: Single-cell transcriptome profiling reveals the mechanism of abnormal proliferation of epithelial cells in congenital cystic adenomatoid malformation
